HOXB8 (homeobox B8)
Homo sapiens, ChEA3 tissue library, urinary

Content: genes co-expressed with the factor in samples of this tissue

Co-expressed genes (300):
HOXB6, ELFN1, IRX1, LHX1, TFAP2B, HOXB5, ZNF467, HNF1B, MBD6, SOSTDC1, AP2A2, NFYC, FAM81A, THRA, GRIK5, PAX2, SSBP3, FAM171A1, SF1, EMX2, ZNF821, CITED2, GNAS, DACT2, RNF44,
DYRK1B, HOXD4, PRPF40B, GKAP1, CXXC5, HOXB3, NR2F2, POU3F4, IDH2, RAB11B, HDAC5, HOXB9, KCNC3, HOXD3, FBRSL1, CPAMD8, HOXB2, SEC62, PPP1R1A, TMEM178A, KCTD1, RP11-299H22.3, BCL7A, MT-ND6, ZNF362,
IKZF4, ZNF618, RP11-834C11.12, SMO, RP4-740C4.5, RNF10, SMAD7, BCAM, NDFIP1, ZBED3, CASR, HOXA3, WNK4, CRTC1, ING4, HES1, HOXD9, PCIF1, PCGF2, PRDM16, SBK1, JUN, NUTF2P6, RP11-40A7.2, TRIM8,
FAM193B, PATZ1, CYFIP2, RP3-437C15.1, RANP4, DMRTC1B, ATN1, HMGN2P22, PKP4, CBX3P4, CTDSP1, SRR, NPM1P43, NUAK2, H4C12, ARGLU1, RP11-54I5.1, RP11-517P14.7, PTMAP2, NPM1P49, PTMAP1, NOVA1, POU3F3, OTUB1, MAP2K7,
HS6ST1P1, HNRNPA1P43, ZNF384, TUBB8P6, KLHL14, RP3-417G15.1, DMRTC1, RP11-759L5.2, NTRK1, C1QTNF3, ZFP36L1, ANP32BP3, ZNF653, POTEKP, CTC-448F2.3, MTRNR2L13, CTA-714B7.4, RP11-386M24.4, HOXB4, ZFAND3, HOXD8, POTEJ, RP1-146I3.1, PPM1H, HNRNPKP1,
RP11-440K22.1, NUCKS1P1, RP11-471J7.1, SALL1, GSTT2B, RP11-137N23.1, AC092573.2, FABP3P2, AC009336.19, RP11-23F23.3, RP11-296A18.5, BMP7, RP3-432I18.1, KLHL32, HNRNPA1P18, RP11-30M20.1, HNRNPA1P46, SDC4P, ALDOAP2, RP11-514O12.4, KCNJ5, RP1-101G11.2, COX6CP16, RP11-438L7.3, CUX1,
HMGB1P12, MTND5P10, VAMP2, PAX8, AC111200.7, GABRA2, HNRNPH1P2, TNRC6C, RP6-218J18.2, TECRP2, RERE, RP11-524L6.2, HMGB1P30, RP13-75G22.1, EEF1A1P27, RP11-229A12.2, LETM1P2, KRT8P10, RP11-164H5.1, DRC4, RP11-490K7.1, HSPA1L, SLC25A5P8, NPM1P6, RP11-641A6.5,
RPL17P51, EIF5P1, RP11-1012A1.7, GLYR1, AC099535.4, PTBP1P, PRPF38AP1, COX5BP1, DTX3, RP11-829H16.2, RP3-406A7.3, YWHAQP7, F7, CHCHD3P3, RP11-804H8.5, UBBP3, ARL6IP1P1, RPLP1P11, HNRNPH1P3, ACTG1P17, RP5-837J1.1, RP11-123M21.2, PABPN1, RP1-91J24.1, COX6CP10,
RP11-343B5.1, CTB-95D12.1, RP11-643G16.3, UBE2HP1, HSP90AB6P, AC079305.5, ACTG1P21, NPM1P8, ATP5F1BP1, RPL7AP66, RPSAP11, CTNNA1P1, RPS20P35, CTXN1, RPL19P14, GOT2P2, CTB-85P21.1, RP11-166J22.1, UBBP4, IRX6, ABCF2P1, AFG3L2P1, HNRNPA3P2, CTC-398G3.2, AC113404.1,
CDV3P1, RPL34P33, MTND3P19, NDUFB9P2, RGL3, RP11-286H14.4, HSP90AA6P, RP6-29D12.3, RP11-305L7.5, RPS17P2, DNAJA1P5, BRWD1P1, CNOT3, AC013470.6, ACTBL2, SOX12, UBBP1, DNAJB1P1, PTMAP8, CALM2P3, ANP32BP1, RP11-313E4.1, PSMC1P8, ZNF414, AC004854.5,
UROC1, IMMTP1, PKMP4, RP1-136J15.5, DYNLL1P3, AC092638.2, DOC2B, CTD-2200P10.1, RP11-204K16.1, AC009502.1, RP11-481K9.4, RPL4P3, RPS4XP3, ARAF, RPL7P5, SUCLA2P3, RPL24P4, RP11-676M6.1, RPL35P5, AC005077.7, VWA8P1, RP11-572M11.2, SEPTIN7P8, DPH3P1, CTB-158E9.2,
RP1-182O16.1, HOXC10, KB-1205A7.1, RP11-51O6.1, RPS4XP10, PGK1P2, RP11-92C4.4, CYCSP42, EEF1A1P7, AC108039.1, ZFYVE9P1, EGR1, AC068137.13, SCDP1, DUSP8P1, RP11-154D3.1, RPL17P20, H3-5, AC079150.2, PRR13P4, BTBD10P1, IRF2BPL, NUCLEOLINP2, RP11-32B5.1, RP4-791C19.1
